flavin adenine dinucleotide binding
Drosophila melanogaster, Gene Ontology annotations

Binding to FAD, flavin-adenine dinucleotide, the coenzyme or the prosthetic group of various flavoprotein oxidoreductase enzymes, in either the oxidized form, FAD, or the reduced form, FADH2.

Identifier: GO:0050660
Synonyms: FAD or FADH2 binding; flavine-adenine dinucleotide binding
Parent terms: is a nucleotide binding; is a anion binding
Child terms with annotated genes: FAD binding (26)
Aspect: molecular function
Evidence codes: IBA biological aspect of ancestor; IDA direct assay; IEA electronic annotation; IMP mutant phenotype; ISS sequence or structural similarity

Genes annotated directly (7):
- CG13667 (uncharacterized protein): enables, IBA; IEA
- CG17544 (uncharacterized protein): enables, IBA
- Acox3 (Acyl-CoA oxidase 3): enables, IBA
- cry (cryptochrome): enables, IDA PMID:10063806; IDA PMID:17298948; IDA PMID:18056988; IMP PMID:18597555
- Cpr (Cytochrome P450 reductase): enables, IBA; IEA
- ry (rosy): enables, IEA; ISS
- Alr (Augmenter of liver regeneration): enables, IBA

Genes annotated directly: enables, IEA (41):
Acadvl AOX1 D2hgdh CG6142 SdhAL CG4860 CG9519 SdhA cn fiz CG6638 CG45065 CG9521 AOX3 Dus4 CG9518 Dus2 CG9512 Mcad CG9503 CG12539 Gld CG9514 Dus3 ninaG
Dus1 CG9522 Agps Egm Coq6 AOX2 Trxr1 CG3902 Arc42 AOX4 Fmo-2 CG4610 CG12398 CG9674 Eo Trxr2

Genes annotated directly: enables, IEA; IBA (10):
- ACOX1 (acyl-CoA oxidase 1)
- Acox57D-d (acyl-Coenzyme A oxidase at 57D distal)
- Acox57D-p (acyl-Coenzyme A oxidase at 57D proximal)
- CG4586 (uncharacterized protein)
- CG9547 (uncharacterized protein)
- Dld
- Fmo-1 (Flavin-containing monooxygenase 1)
- Nos (Nitric oxide synthase)
- Su(var)3-3 (Suppressor of variegation 3-3)
- wal (walrus)

Further genes annotated to more specific terms (10):
Sqor, CG7560, Daao1, CG5946, Ero1L, Daao2, Mical, AIF, phr6-4, slgA
